Organism: Homo sapiens
Source: DisGeNET, all sources
Class: Laboratory Procedure

Score 0.1 to 0.3 (6):
- ANXA11 (annexin A11)
- HLA-B (major histocompatibility complex, class I, B)
- SFTPD (surfactant protein D)
- ATP2C2 (ATPase secretory pathway Ca2+ transporting 2)
- TMEM254 (transmembrane protein 254)
- PSORS1C1 (psoriasis susceptibility 1 candidate 1)

Disease: Surfactant protein D measurement
UMLS: C3536958
